regulation of respiratory gaseous exchange (GO:0043576)
Homo sapiens, miEAA, GO Annotations indirect mature

microRNAs (2):
- hsa-miR-215-5p
- hsa-miR-192-5p
